Drug targets in DrugBank (Homo sapiens), target genes, then the drug

CHRM3, CHRM1: Diphemanil
CHRM3, CHRM4: Isopropamide
CHRM3, CHRM1, CHRM5: Mepenzolate
CHRM3, CHRM1: Sofpironium
CHRM3: Tarafenacin
CHRM3, CHRM1, CHRM5: Trospium
CHRM3: Vinburnine
CHRM5: Benactyzine
CHRM5: Carboxyamidotriazole
CHRM5, GM2A: Choline alfoscerate
CHRM5: Cimetropium
CHRM5: Emepronium
CHRM5: Mebeverine
CHRM5: Oxitropium
CHRM5: Pramiracetam
CHRM5: Prifinium
CHRNA10, GRIK5, GRIK3, GRIK2, GRIA1, GRIA2, GRIK4, GRIK1, GRIA3, GABRA1, GRIA4: Butabarbital
CHRNA10: Diroximel fumarate
CHRNA10, CHRNB4, CHRNA3, CHRNA4: Pentolinium
CHRNA10, CHRM2, CHRM3: Succinylcholine
CHRNA10, CHRNA4: Trimethaphan
CHRNA10: alpha-Conotoxin VC 1.1
CHRNA2, CHRNA3: 18-methoxycoronaridine
CHRNA2: Atracurium besylate
CHRNA2, CHRM2, CHRM3, CHRM1, CHRM4: Carbamoylcholine
CHRNA2, CHRNA7, PCYT1B, PHOSPHO1, PCYT1A, ACHE, PLD1, BCHE, PLD2: Choline
CHRNA2, CHRNA10, CHRM2, CHRNA1: Cisatracurium
CHRNA2, CHRNA6, CHRNA7, CHRNB4, CHRNA3, CHRNB2, CHRNA4: Cytisine
CHRNA2, CHRNB2, ACHE, CHRNA4, CHRNA1: Decamethonium
CHRNA2, OPRM1, CHRNB4, CHRNA3, SLC6A4, CYBB, CHRNB2, SLC6A2, OPRD1, CYP19A1, PGRMC1, CHRNA7, SIGMAR1, CHRNA4, OPRK1, GRIN3A: Dextromethorphan
CHRNA2, CHRM2: Doxacurium
CHRNA2, CHRNA7, CHRNB4, CHRFAM7A, CHRNA3, CHRNB2, CHRNA4: Epibatidine
CHRNA2, HTR2C, KCNH2, CKS1B, CHRNB4, CHRNA3, SLC6A4: Fluoxetine
CHRNA2, CHRM2, CHRM1, CHRM5, ACHE: Gallamine triethiodide
CHRNA2: Hexamethonium
CHRNA2, OPRM1: Levallorphan
CHRNA2, CHRNA7, CHRNB2, CHRNA4: Mecamylamine
CHRNA2, CHRM2: Metocurine
CHRNA2, CHRNB2, CHRNA4: Metocurine iodide
CHRNA2, CHRM2, CHRM3, BCHE: Mivacurium
